Organism: Homo sapiens
Source: Enrichr library Jensen DISEASES
Set type: genes associated with a disease
Resource: http://diseases.jensenlab.org/

Genes (10):
ARSD COG1 DLL3 GNLY HES7 LFNG MESP2 NOTCH1 NOTCH2 TBX6

Set: Spondylocostal dysostosis
